# beta-ureidopropionase activity

Organism: Sus scrofa
Source: Gene Ontology annotations
Aspect: molecular function
Evidence codes: IBA biological aspect of ancestor; IEA electronic annotation

Catalysis of the reaction: N-carbamoyl-beta-alanine + H2O = beta-alanine + CO2 + NH4+.

Genes annotated directly (1):
- UPB1 (beta-ureidopropionase 1): enables, IEA; IBA

Identifier: GO:0003837
Parent terms: is a hydrolase activity, acting on carbon-nitrogen (but not peptide) bonds, in linear amides
